Relations of Homo sapiens FBLIM1 in MSigDB transcription factor motif sets, through Pathway Commons

FBLIM1 has its expression controlled by ELF2; ETS2; MYOD1; MYOG; NF1; NR3C1; TCF3.